microRNA set: CXXC1
Species: Homo sapiens
Database: miEAA, miRTarBase mature

microRNAs (2):
hsa-miR-324-3p, hsa-miR-124-3p
